# ZBTB25 (zinc finger and BTB domain containing 25)

Organism: Homo sapiens
Source: ChEA3 tissue library, adipose
Content: genes co-expressed with the factor in samples of this tissue

Co-expressed genes (300):
RPS6KA5, CEP43, ZBTB8A, ZNF562, GPALPP1, KLRD1, ASB3, ZNF891, ZBTB8B, LRRC74B, CDKL5, TNRC6B, SAG, KIR3DX1, HLA-DQA1, AP4S1, TTC7B, ATXN7, ATP6V0A2, GK5, USP8, TRMT9B, HTN1, CHST12, CSPG4P12,
ZNF791, ZC3H8, AFG2A, SPIB, CTCFL, HELB, TMEM266, ZNF506, FBXL20, RP11-10O17.1, ZNF8, KIF6, SCIN, ZNF445, POU2F1, NHLRC2, GSTO2, CFAP251, KAT6A, SHISA9, ZNF273, TEX9, CTD-2521M24.4, MORN3, ZNF26,
PCDH9, RP11-44M6.3, RPL3L, SLFN12L, PXYLP1, AAK1, CYB5R5, TBC1D32, CYP3A5, ZNF483, OLA1P3, TRAPPC2, KLHL33, HNRNPA1P54, CA5A, PATJ, ANKRD20A19P, MMS22L, SLC52A1, RAD51D, SLC35E3, LRAT, LRIG2, METTL21A, MGAT4C,
SFI1, NFX1, ICA1L, PRRC2C, SLC1A6, RAD54L2, GDAP2, KIN, CATSPER2, LCLAT1, SFT2D2, KYNU, TET2, SLC27A5, HOOK3, SH2D3A, CACNA1D, RP11-124L9.2, PDZD8, GCNT3, CLIP1, GPR157, MEIOC, ODF2L, KCNJ6,
SPECC1, SMAD2, ZNF674, RPS6KA6, ZNF519, INTU, UNC80, UBN2, CCDC30, CCDC125, WDPCP, KCNJ15, MTO1, AL023806.1, NAALADL2, ZNF431, GYG2P1, ZNF568, REL, NOPCHAP1, GEMIN6, GRIN2B, ZNF670-ZNF695, PCDHGA6, PLEKHA3,
RPAP2, PM20D2, EFCAB11, RP11-331G2.6, RSKR, FRK, ATXN3, ZNF470, PCDHA10, GLB1L3, AGO3, ABCB5, PDE6A, STK3, ZNF554, XRCC2, ZNF426, SPIRE2, TNFRSF9, ZNF585B, ANKRD36BP2, ADGRF1, KCNMB1, LINC02898, LIPG,
MDM4, PGM5P2, ZC3H11D, IYD, CCDC122, PIAS2, RNFT2, SHC4, NPAP1, MYLK3, GADL1, ZNF234, MIPOL1, MPV17L, ARHGEF9, C4BPB, ACSF3, ARHGAP28, ATP10B, RP11-226E21.4, GPR83, FAM228B, CNDP1, VPS13B, AKR1B15,
APOOL, NEDD4, NBPF9, CYB5R4, RP11-44F14.1, MTRFR, RP11-455G16.1, TRIP11, ZNF665, HINFP, TMEM105, ZNF714, CCNB3P1, GPR82, ZKSCAN3, FAM227A, DAAM1, MIR9-1HG, RP11-270M14.1, MGA, SPEF2, FAM241A, PHC3, GABPB2, ZNF462,
SNX22, STK33, RICTOR, RP11-169L17.3, C12orf76, BTBD7P1, ZNF321P, NCMAP, KAT7, KIAA2012, ORC6, MCF2L2, LIN28A, FSIP2, CCDC144A, RASEF, NOS1, ZNF713, ABHD18, RIC3, RBSN, ZNF347, TRIM73, TMEM236, ZNF585A,
MYH7B, RP11-15G8.1, SANBR, MBD5, UTS2B, ORC4, TMEM212, CCDC90B, PSG2, ABCC9, HYKK, PXMP4, ALG11, DRC8, CEP97, CHD7, PARP15, PATE4, ABI2, MAB21L3, TTLL5, KPNA5, OR7D2, GDPGP1, SYT2,
TFPI, ADAMTSL3, TCAF2, SPINK9, SCN3B, INO80C, CNTLN, AC008072.1, UGT1A1, ZNF200, TTC34, RP5-1000K24.2, KCNA7, LCOR, SSBP2, PPIAL4G, WDR31, ACOT11, ZNF490, C5AR2, ARIH1, HIVEP3, OTUD7B, MANSC1, BAZ2B,
KIAA1328, ZBTB20, ACSM2B, CTC-479C5.12, TNRC6C, PHIP, C2orf81, ATP9B, EYS, FBXO24, GALR1, AC012454.4, KCNC4, SULT1B1, POU2AF1, LRP2BP, SLC6A20, SKA1, ZNF660, SLC15A1, RP11-44D5.1, TSPAN10, DPY19L2P2, ZSCAN30, NIBAN3
